# ABalapaaap

Organism: Caenorhabditis elegans
Source: Alliance of Genome Resources curated wild-type expression

embryonic cell

Genes expressed here (3):
- elt-6 (Transcription factor elt-6): (Nematoda Life Stage, in situ reporter) PMID:11532911
- hlh-34 (Helix-loop-helix 34): (comma embryo Ce, in situ reporter) PMID:34604715
- egl-18 (Putative transcription factor egl-18): (Nematoda Life Stage, in situ reporter) PMID:11532911

Identifier: WBbt:0006493
Parent terms: is a embryonic cell
